Organism: Homo sapiens
Source: ChEA3 tissue library, liver
Content: genes co-expressed with the factor in samples of this tissue

Co-expressed genes (300):
SSR1P2, PTGES3P3, CTD-2278B20.1, RP11-91K8.2, CYP51A1P1, TRDV2, GS1-388B5.3, RP4-560B9.6, NUTF2P8, H1-8, SEPHS1P6, RP1-136J15.5, CTSLP4, B3GAT3P1, RP11-708L7.7, AC073476.1, RP11-255B23.1, TPT1P3, RP11-416L21.1, GMFBP1, POM121L4P, RP11-768G7.1, RPS20P5, CYP51A1P2, RP11-49I11.3,
HNRNPA1P24, VPS25P1, RP11-545A16.3, RP11-351I24.3, RPL23AP89, AC073464.4, PSMD10P3, DPRXP2, RP11-18M17.1, UBE2Q2P10, RPL10AP5, RP4-791C19.1, RP11-289I10.2, RP11-395N6.4, DNAJB8, LYPLA2P2, HSPA8P20, AP000857.2, HIF1AP1, RNF7P1, RP11-761B3.1, API5P1, AP000620.1, RP11-259P15.4, RP11-778J16.2,
RP11-629F19.1, SETP14, RP11-434H6.2, RP11-49I11.2, RP11-84C10.1, CCDC185, RP11-641C17.4, RPS24P13, RP11-372E1.7, AXDND1, RP11-777F6.3, RP11-18B3.3, TMCO5B, RP11-501M7.1, RPL12P12, GDI2P2, RP11-218F4.2, RPL29P33, SLC26A5, AC017078.1, RP11-849F2.10, CDK7P1, PTPN2P2, GTF2IRD2P1, PSMA2P1,
RAB39A, RP4-714D9.4, ZNF366, HNRNPCP9, PLSCR2, SMIM35, RP11-466F5.4, FBXL3, PPIHP1, AC016629.7, PROP1, RP11-479I16.2, ABC12-47964100C23.1, ABHD10, PIK3R4, MTATP6P13, RP11-730A19.9, RPL36AP21, RP11-91A18.1, NUDT10, RP11-5P22.1, RPL22P11, RP11-114M1.3, RP11-201O14.2, ST13P10,
TOMM20L, CBX3P4, RP11-119F19.4, NPM1P17, P2RY13, LIPJ, PMP2, RNF13, C1DP5, PROS2P, GOLIM4, RPL23AP94, PTGES3P2, OMA1, TPT1P2, TRAV17, SNRPEP4, RP11-452G18.1, RPS12P2, GYG1P3, ANKRD31, RP11-112J1.3, HNRNPCP10, CNN2P8, NLRP9P1,
PTTG1P1, EAPP, FAM228A, RPS27P29, DTD2, SETP10, AC005086.3, CFL2, AK2P2, AC012065.5, MC4R, LILRP1, SLC35A5, GFM1, RP11-83M16.3, RP11-259F16.3, SERBP1P5, SAMM50P1, ANKRD26P4, AC107081.1, AKAP3, CD180, HMGB1P41, ROPN1B, HSPE1P11,
ANGPTL1, PROS1, RP11-115P21.1, TRAV13-1, NCK1, UBA5, MYO5BP1, NUDT16, STYX, DPRXP3, TRAV9-2, RP11-104G3.7, VPS36, LIPA, HSPE1P2, COX11P1, PRORP, RP11-647O20.1, TPT1P14, RP1-146I3.1, NUS1P1, FCHO2, SRP54, ANKRD34B, INSM2,
LINC00266-2P, RP1-81D8.4, TRAPPC6B, AC242988.1, TPT1P13, ATP6V1G1P7, TMEM14EP, RP11-740N7.4, ISY1-RAB43, OTUD4P1, ATG3, KCNA5, HECTD1, RP11-507E23.1, SLC25A2, RPL7P58, UTP14C, SNX4, RP11-21M7.2, ACAT1, EIF3FP1, CTB-159G17.4, RP5-874C20.8, SLC2A2, LRRC74A,
SEPTIN7P1, OR7E100P, SNX18P4, DHH, COX7CP1, DNASE1L3, EFCC1, MDGA2, RP11-201O14.1, RPL36AP45, GRIN3A, HNRNPA1P46, CEP70, TMSB4XP6, CERT1, SHLD2, PGBD3, ACAD11, METTL15P1, WDR49, WI2-89927D4.1, LIFR, NDUFAB1P1, PSMC1P10, FPGT,
ENTR1P2, CTD-2290P7.1, RP11-71H17.1, TECTA, AC010733.5, POU5F1P4, C11orf65, P2RY14, MBIP, FAM177A1, CYP3A7-CYP3A51P, GFM2, HSPB2-C11orf52, ENSAP2, RPL21P10, ACAD9, AOX1, CABP4, FAM20B, CTD-2063L20.1, SLC4A1APP1, NEK4, DORIP1, NUDT16L2P, HMGCLL1,
CTAGE11P, KCNMB2, COL6A6, RPL12P33, SLC39A9, ARHGAP20, RPL36AP41, TOMM70, AC011530.4, CTBP2P4, RP11-407N17.3, CNBP, RP13-258O15.1, C2orf69, RAD17P2, CMA1, KRT27, RP11-225N10.3, CTD-2114J12.1, PTCD2, LRRC2, PRB2, RP11-195C7.3, KCTD18, PSMA6P2,
EDNRB, DYDC1, HCRTR1, AP003385.2, CD200R1, AF186192.5, ASTE1, SFMBT1, NPM1P29, MCCC1, CBX5P1, RP11-108O10.8, SIGLEC9, KCNK13, RP11-99A14.1, CUL5, RP5-1028K7.3, EIF3EP1, MRPL3, CRYBB1, C6, MTRF1LP1, IQGAP2, NSUN3, CCR1

Transcription factor: SPIC (Spi-C transcription factor)
